microRNA set: positive regulation of microglial cell migration (GO:1904141)
Species: Mus musculus
Database: miEAA, GO Annotations indirect mature

microRNAs (19):
mmu-miR-129-5p, mmu-miR-15a-5p, mmu-miR-297a-5p, mmu-miR-29a-3p, mmu-miR-30a-5p, mmu-miR-30b-5p, mmu-miR-30c-5p, mmu-miR-30d-5p, mmu-miR-30e-5p, mmu-miR-3108-5p, mmu-miR-3470a, mmu-miR-3473d, mmu-miR-34a-5p, mmu-miR-384-5p, mmu-miR-484, mmu-miR-504-5p, mmu-miR-532-3p, mmu-miR-674-5p, mmu-miR-758-3p
